Organism: Escherichia coli K-12
Source: Gene Ontology annotations
Aspect: biological process
Evidence codes: IEA electronic annotation

Genes annotated directly (2):
- dtd (D-aminoacyl-tRNA deacylase): involved in, IEA
- dadA: involved in, IEA

Further genes annotated to more specific terms (2):
dsdA, hinT

GO term: D-amino acid catabolic process
The chemical reactions and pathways resulting in the breakdown of D-amino acids, the D-enantiomers of amino acids.
Identifier: GO:0019478
Synonyms: D-amino acid breakdown; D-amino acid catabolism; D-amino acid degradation
Parent terms: is a amino acid catabolic process; is a non-proteinogenic amino acid catabolic process
Child terms with annotated genes: D-serine catabolic process (1); D-alanine catabolic process (2)
